Organism: Homo sapiens
Source: Probes & Drugs

Targets (4):
- GAA (alpha glucosidase): biochemical pActivity 4.9
- MAPT (microtubule associated protein tau): biochemical pActivity 4.62
- THRB (thyroid hormone receptor beta): biochemical pActivity 7.2
- TP53 (tumor protein p53): biochemical pActivity 4.6

Compound: PD228159
